Organism: Homo sapiens
Source: ChEA3, ReMap ChIP-seq library
Content: genes near the strongest ChIP-seq peaks of the factor, merged over experiments

Putative targets (1453):
MIDN, CIRBP, ATP5F1D, CBARP, CIRBP-AS1, MIR661, FAM174C, TAS1R3, RNF208, CYSRT1, CPTP, INTS11, RNF224, MIR6808, SLC34A3, JMJD8, STUB1, NDOR1, TMEM203, TPRN, WDR24, RHBDL1, SLC33A2, FBXL16, MIR6727,
LINC01977, GPT, METRN, RHOT2, ACAP3, PUSL1, RECQL4, LRRC14, LAMA5, TUBB4B, ANTKMT, CRACR2B, DVL1, PNPLA2, CBX8, CD151, LAMA5-AS1, HOXC9, HOXC-AS2, SNORA52, WDR90, HOXC-AS1, MIR196A2, PIDD1, RPLP2,
HOXC6, HAGHL, CCDC78, CBX4, RPS21, MIR3619, LRRC24, HOXC-AS3, SSNA1, ANAPC2, HOXC10, EFNA2, CIMIP2A, MIR4758, BAHCC1, MIR4740, DUS1L, C8orf82, MIR4492, PPP1R16A, PHPT1, AJM1, SLC26A1, FOXH1, UPK2,
BCL9L, MIR6726, MAMDC4, SYNGR3, HOXC8, STPG3, GFER, NOXO1, CCDC106, RNF223, FGFRL1, RFNG, ZNF598, CRIP2, ZNF581, NPW, ZNF580, MALAT1, PPP1R14B, PIEZO1, GPS1, STPG3-AS1, POLR2L, KIFC2, ZFTRAF1,
SLC25A22, TSPAN4, NOC2L, MIR6893, KLHL17, TONSL-AS1, IDUA, PLEC, DGKQ, RAC3, MIR6787, NELFB, RN7SL219P, DCXR, PLCB3, FKBP2, TONSL, PANO1, MCRIP2, METTL26, CRIP1, MAFK, VPS28, PTK6, CENPX,
OGFR-AS1, PLEKHN1, LRRC45, OGFR, TNFRSF6B, NPDC1, FUT7, EME2, MRPS34, MXRA8, NME3, ZNF784, ABCA2, MAPK11, MIR4292, PRR34, RHOF, MIRLET7BHG, LINC02908, HOTAIR, PRR34-AS1, COL9A3, LINC01089, SETD1B, TNRC18,
FASN, PPDPF, CDT1, SAMD11, TBL3, TEDC1, VEGFB, NHERF2, RN7SL688P, FGFR3, MRGBP, ARID3A, SRMS, SLC16A3, FNDC11, SLC39A4, AGRN, ENTPD2, NUBP2, CIAO3, KISS1R, FASTK, FIBP, HOXC11, CCDC85B,
U2AF2, TMEM259, GPR137, RNU6-2, DNAJC4, HOXC4, TMUB1, AGPAT2, GRIN3B, SCRT1, MIR1469, R3HDM4, CPSF1, PERM1, DBN1, ISG15, AGAP3, MIR4530, DNLZ, HES4, AKT1, TMEM210, MILIP, MAFG, PLEKHG2,
PIM3, INTS1, CNN2, CTSW, ZGPAT, NRARP, JUNB, TOR4A, ZFP36, TCEA2, RNF151, ARFRP1, SOX18, MIR5684, DGAT1, ZBTB7B, DIPK1B, CLDN6, WFIKKN1, MIR6821, APRT, TNFRSF12A, LINC00899, SIRT7, TRPT1,
MIR6849, MIR1234, ZBTB42, CDK5, NUDT22, MIRLET7A3, EDF1, FAM89B, THOC6, PRR7-AS1, LRRC26, TMEM184A, HCFC1R1, CLDN9, ZNRD2, ZNRD2-DT, TMEM88, SLC4A2, SNORA78, NEAT1, B3GALT6, SDF4, EHBP1L1, SNHG9, SCNN1D,
RPS2, MIR4763, MIR3621, MAPK12, PRR7, PLXNB2, MIRLET7B, P4HB, PCYT2, SLC52A2, EFEMP2, CATSPERQ, MIR126, LTBP3, NPB, CEND1, CYB5D1, ARHGDIA, SSBP4, TFAP2A, FOSL1, MRPL12, MIR939, ZBTB7A, LINC01786,
UBE2J2, BAD, SAPCD2, GATA3, GATA3-AS1, LENEP, TFAP2A-AS1, WDR18, SLC25A10, MIR6848, ISYNA1, CABLES2, MIR4722, MIR4673, NR2F2-AS1, EEF1A2, MIR23A, RTEL1-TNFRSF6B, C1QTNF12, MIR27A, RPS15, SNORA64, MIR24-2, NOTCH1, SCX,
ADRM1, NALT1, APC2, MIR4674, KLF16, KDM6B, FBXL6, PGP, ENTPD8, ALYREF, ACTG1, EGFL7, BRICD5, CARD9, ANAPC11, GREP1, RTEL1, SNORA10, E4F1, STMN3, TLCD1, NEK8, MKNK2, MIR7112, ZNF865,
SCYL1, NOL3, FAAP20, FLNA, ABCA7, AMH, EPPK1, NR2F2, SNORA17A, MIR4321, PYCR1, PLEKHJ1, REXO1, SNORD4B, SF3A2, IL11, SNORD42A, MIR6789, CCND1, TMEM190, HSF4, PRDX2, FSCN2, SNORD4A, ASIC3,
SNAPC2, MICALL2, TMEM250, KCNK4, MIR6847, MIR1227, TGFBR3L, EXOSC4, EMD, GPAA1, FLAD1, SNHG7, NOXA1, EXD3, DAZAP1, HSF1, BOP1, UAP1L1, MIR7114, PKMYT1, MIR612, HEXIM1, MLST8, NHLRC4, PIGQ,
SNORD42B, MATCAP1, CTXN1, CD7, CLIC3, FIZ1, MIR6786, ADCK5, GADD45B, TACC3, TMEM129, LINC00963, CASKIN1, RPL23A, EFNA3, CATSPERZ, MYADML2, DNASE1L2, ESRRA, DBP, CYC1, SPSB3, NDUFS8, MIR4669, MIR7113,
CTU2, GAMT, RNF166, MIR4691, NDUFB10, CHTF18, PTOV1-AS2, PSMG3-AS1, RPUSD1, STK11, RAB34, UCKL1, TRADD, MINCR, GARIN5B, TMEM238, MIR6813, MSLNL, MSLN, SBNO2, TSC2, EFNA4, ZNF524, RPL18, FBXL8,
OPLAH, PAXX, SPHK2, IER2, STX10, CCDC57, MIR4258, NTHL1, PLCD3, RPL28, MAF1, TCIRG1, PRR35, TM7SF2, C19orf25, ACTB, PSMG3, CENPB, CDC25B, ADSS1, TRMT112, PRDX5, CRABP2, CKS1B, ACBD4,
MIR4638, TRIM41, IGFALS, PRRT2, TRAF4, TNFRSF4, SHC1, BICDL2, RNASEH2A, UCKL1-AS1, ZNHIT2, CIC, CSNK1D, KCNK7, CFL1, MIR4749, VGF, MIR662, AURKAIP1, GPSM1, WDR97, MIR4653, NAT14, SKI, EXOC3L1,
ARHGAP45, SHARPIN, ZNF628, MIR4688, TMEM105, RNU6-1238P, RN7SL381P, NANOS3, LINC01970, CBX2, GLI4, MAP3K11, PCNX3, SPEF1, PDGFA, HOXB3, HOXB6, PHF23, CLCF1, PAQR4, MAZ, SACK1E, PTBP1, OAZ1, AP1S1,
PAGR1, NSMF, JSRP1, RPL3L, MDK, HDAC10, MIR6846, LINC01775, ZNF512B, MAN1B1-DT, SECTM1, DVL2, E2F4, MAN1B1, RGS19, EXOC3L4, NES, ABHD8, DDA1, MIR6805, RNF126, GABARAP, SSC5D, ZNF696, INF2,
OPRL1, PTOV1-AS1, CCDC183-AS1, ERF, TBC1D17, MIR33B, ZFPM1, MAP2K7, MIR6777, TNFRSF18, BTBD2, RAB40C, RPL10, HOXB5, HOXB8, TRAF7, TBC1D10C, MIR4745, SNHG19, NACC2, SNORD60, MRPL49, CCDC88B, RABL6, MIR7155,
HELZ2, GIGYF1, PTOV1, PNKP, IRX2, IRX2-DT, FAU, COX6B2, AKT1S1, GNG13, LINC01451, TMC6, NOTUM, LCNL1, BCL6, TMC8, RPS6KB2-AS1, IL40, GRINA, ADAM15, PTPRCAP, PWWP2B, PPP1R27, GNB2, CTBP1-AS,
PTMA, HEXIM2, LINC00677, RNU6-9, TRIM7, METTL25B, RPS6KB2, TNFAIP2, ISG20L2, CXXC5-AS1, MIR6753, MED16, TMEM134, TBX2-AS1, LMNB2, CDC42BPG, LINC02875, PPFIA3, PPP1CA, SIX5, C19orf73, HOXA10-AS, SPON2, REEP6, PCSK4,
KREMEN2, HOXA7, TRMT61A, HSP90AB1, MIR196B, ZFP36L1, CARNS1, MIR324, MUS81, ABHD17A, MIR6737, MVP, CREB3L4, GATA2-AS1, DCST1-AS1, TBX2, ELP5, MIR4326, MCRIP1, ABHD16B, TBC1D24, FSTL3, ARL16, NTN3, SLC39A1,
MIR657, MGAT4B, MIR4690, SQSTM1, DM1-AS, CTDNEP1, CORO1B, EPHA2, MIR4647, DMPK, MIR3065, C12orf57, CHRM4, RNU7-1, HGS, LINC01836, LINC00659, COL20A1, PDLIM7, PROCA1, ANO8, SIPA1, CA11, DLG4, GTPBP3,
IER5L, MIR4648, PER1, PPM1N, PTGDS, CXXC5, MIR6883, HOXA9, MIR647, ERCC1, CRTC2, GATA2, HOXA3, TPD52L2, ELMO3, MIR1244-1, FBXL18, PTPN6, RTN2, SLC35B2, TTC6, FOXA1, PRR25, LIME1, CPNE7,
SPATA2L, NR2F1-AS1, FOSB, SMPD5, AIP, HOXA6, FGF22, ABCB8, MIR1914, SLBP, CABP4, GPR152, C11orf68, C20orf204, NR2F1, ZNF837, TUBGCP6, ACADVL, DRAP1, ATG9B, CKB, ISOC2, SNORD96A, SIVA1, SEMA4C,
RPS5, LIN7B, GET4, MED29, MIR4754, DPM2, SLC49A3, PIP5KL1, PAF1, ANKRD13D, MAPKAPK3, CISH, LTBP4, ASPSCR1, LINC02870, GATA5, VPS9D1-AS1, SLC2A4RG, UFSP1, LINC01730, C20orf181, SNORD95, DCST2, DCST1, MIR328,
SRRT, LINC01971, UVSSA, LKAAEAR1, LINC02692, BEST2, SNORD68, MIR5189, MIR6752, RNU6-993P, SNORA70, MIR3187, MRPL24, BCL3, VESTAR, HOXA10, ATP5ME, CYP2W1, SEC16A, RPL13, MIR132, ARFGAP1, MIR212, OVCA2, MIR5689HG,
NKAIN4, B3GNT9, MOGS, LINC00482, FBXL15, C9orf163, VASP, RN7SKP239, MNT, MMP25, YIF1A, PPP1R9B, ALDH3B1, KRT19, MYC, MIR6875, MIR6768, MIR6751, PSD, LFNG, RHPN1, MYL5, SPACA4, RPS19BP1, SNAI3,
WBP1, TRIP6, NOS3, RHPN1-AS1, HOXB4, VAMP2, KLF6, HIC1, TMEM151A, LINC00518, TRAF2, MIR10A, CASC11, ST6GALNAC4, NDUFS7, NACC1, PRKCZ-AS1, ATF4, GATD1, JTB, MIR3188, MRPL53, CNIH2, HOXB9, ADAM8,
NAT16, PFN1, JUND, HOXA5, ENO3, NDUFAF8, TEPSIN, TRMT1, MIR7111, AHNAK2, COX19, MIR200B, HES7, LRFN4, MIR200A, PYGO2, LINC01962, HRC, MRPL20, MIR429, ICAM5, INO80B-WBP1, INO80B, CTBP1-DT, ANKRD65,
ZNF276, TMEM278, CDC34, MIR4750, RN7SL657P, POLRMT, FERMT3, PRCC, EHD1, BAIAP2, BAIAP2-DT, GSK3A, RPS16, GZMM, DLX2, SNORD37, RPL10A, VPS9D1, POLR2E, EPN1, CHMP2A, MRPL34, DLX2-DT, KRT15, FHOD1,
NFKBIE, SAMD10, MIR6088, LRRC25, SUPT5H, TSEN54, CASKIN2, DMWD, UBE2M, LCN10, MZF1-AS1, DPH1, CTBP1, BSG, DPP7, TEDC2, HOXA11-AS, MIR1229, IRF2BPL, MIR1250, NHERF1, FOXC1, NIBAN2, MIR3615, TTC31,
RPS6KA4, RACK1, NR2F6, HMGA1, CCDC142, ATN1, CLBA1, EEF2, P2RY11, TTLL10, ID2-AS1, SOCS3, JAG2, LTO1, CD68, MLLT10, CCNL2, KRT7, HOXC5, RAD23A, POLD4, RNA5SP473, PPP4C, HOXA11, WBP2,
LINC00315, SNORA67, SNORD105B, TIMM44, ANKRD39, MPDU1, RNU7-160P, ID2, ZNF497, C9orf50, ICAM4, NRSN2-AS1, SNORD10, KCNH2, ANKRD23, NRSN2, ADISSP, HSPB1, BCOR, SFXN3, PDZD7, U2AF1L4, MIR6807, SLC9A5, FSCN1,
PSENEN, LMNA, CLDN7, CCDC183, SNORA48, SKIDA1, MIR4489, MIR8085, KMT5C, SNORD105, FOSL2, MIR3186, NFIC, RNF225, ORAI3, FOXCUT, HOXB-AS4, SPACDR, LIN37, NTMT1, MICOS13, SCAMP4, IGFLR1, SYVN1, PPAN,
PRPF6, ADAT3, TRPM4, LINC01770, PPAN-P2RY11, TTYH3, TBX1, SLC25A11, NUDT14, EIF4A1, MIR192, MIR6515, LINC00163, MIR6835, MEX3A, ALOXE3, RN7SL619P, HSD11B1L, RNF167, SEMA3B-AS1, TTLL10-AS1, VWA1, MIR194-2, SEMA3B, TRIM47,
GADD45GIP1, FAAP100, ACHE, LINC00165, ECI1, CILP2, ZNF775, SSH3, SYNGR2, TPGS1, SNAPC4, MARCHF9, CALR, DDIT4-AS1, ZBTB46, HES1, CDK4, ALDOA, MAFA-AS1, CERS1, PRR19, PEAK3, GDF1, DAPK3, UNC13D,
ZNF579, SREBF1, RIN1, LINC00205, LCN12, HOXD10, HGH1, BRMS1, GRIN1, UNC93B1, SOX12, H2AX, TMEM208, NAB2, FBXL9P, MIR4710, LZTS2, IRX5, LINC00592, DDIT4, DEAF1, YJEFN3, POFUT2, CCDC9, ZFP41,
ADAP1, LINC02874, RTN4RL1, SERPINE1, B4GAT1, LLGL2, IRF2BP2, LBHD2, GET3, TBX6, RAB1B, MIR615, FRMD8, HOXD11, ID1, TRIM28, SGCA, NEMP1, POP7, REPIN1, LRCH4, SETD1A, ST6GALNAC6, C8orf58, EEF1G,
TRIR, ABHD14A-ACY1, MIR194-2HG, PITPNM1, DENND4B, MVD, SNAI3-AS1, CSNK1G2, MIR589, SIX3, RN7SL525P, SIX3-AS1, BBC3, PCBP4, C2CD2L, ARRDC1, MIR6722, PFKL, LINC02288, ANGPTL6, MIR181C, DAND5, PCOLCE, KAZALD1, MIR3176,
CRNDE, CHD3, MIR1199, CD248, MRPL28, GAPDH, ZMYND19, STRN4, NAT9, MIR6872, LRRC8E, FBXO24, PCOLCE-AS1, MIR3193, MIR181D, FBXL19-AS1, SLC38A12, ITGB2, FBXL19, PAFAH1B3, FKRP, NAA38, DLX1, C1QTNF5, BAIAP3,
HOXC12, USHBP1, TRIB3, MISP3, RBBP8NL, CD63, CFAP410, RNF26, BABAM1, DOT1L, AP3D1, DENND6B, PDLIM2, MIR6829, AHNAK, PDE4A, HOXD12, MIR6747, ANKLE1, ABHD14A, MHENCR, TNPO2, CYBA, ATP6V0C, RN7SL215P,
CDC37, GALK1, C8G, LINC01833, GMEB2, MIR6782, LCN6, TMEM151B, IQCN, LYL1, SURF2, SURF1, ANKRD13B, RTKN, FBXW5, MIR4505, HCN2, TRABD, SELENOO, SNORD36C, MIR6775, GRK2, LBX2-AS1, LINC01547, MIR1909,
SNORD36A, SLX9, BHLHE40-AS1, SNORD36B, RNA5SP463, EIF3G, SNORD24, MIR4656, TMEM141, MIR6510, LBX2, ATXN7L3, SPAG7, CUEDC2, FARSA, WNT7B, MIR4479, SLC19A1, C19orf67, RAB13, CEP131, ITGB2-AS1, PPP1R13L, RPL7A, POLR1G,
GIT1, ZNF503, MED22, SOX15, PPP1R35, TMEM198, RHOC, NFKB2, CHPF, ZNF503-AS2, MIR339, ZFP36L2, BCL2L12, SNORD118, BHLHE40, TEAD3, SDF2L1, SLC25A45, NFIX, ACY1, TRIP10, IRF3, ABHD14B, CEBPB, MIR5689,
LTC4S, LINC02560, SLC9A3-AS1, LINC01342, GPR108, COL18A1-AS1, MFRP, CDK2AP2, MIR301B, AGAP2, LINC01126, SNORD83B, CEBPB-AS1, HOXD9, MIR196A1, HSPB6, MIR130B, ZBTB45, LINC02166, PROSER3, MIR6815, TOP1MT, ZNF213-AS1, ZMYND8, TUSC2,
MIR202HG, SNORD83A, PEX10, DNAAF3, TMEM107, RARA-AS1, SAMD1, ZNF469, KRT7-AS, MIR6763, HR, MIR6791, YPEL3, LSMEM2, PLEKHH3, TSC22D4, MIR202, TNFRSF1A, ZGLP1, KRTCAP2, RN7SL391P, MIR6750, MCAM, RAB26, MIR6864,
TRIM46, PGAP6, LMF2, ZMIZ1, NCAPH2, PYGM, AP5Z1, CATSPERH, DPAGT1, GEMIN7, MARK4, SAMD14, VPS51, TNNI3, MFSD12, ZNF296, MAFA, SENP3-EIF4A1, GPX4, HMG20B, MIR6865, RASSF1-AS1, RASGRP2, HYAL2, RER1,
CCAR2, MORN1, LAGE3, PTTG1IP, MBLAC1, COL18A1-AS2, PICSAR, ZNF584, TEX22, TUBB3, KRT80, NR1D1, PCGF1, PPM1J, ARL6IP4, ZMIZ1-AS1, UBE2S, HOXB7, LINC01348, FARSA-AS1, TRIM8, SMIM29, RDH5, SNORD43, ZNF213,
MMP17, TAFAZZIN, LINC01273, STC2, TUT1, BCKDK, SCO2, EFNA1, SENP3, MIR200CHG, KIF22, COPE, SOX4, MIR1181, SLCO4A1, GPR146, ABCB9, NDUFA13, UBL4A, DOK7, AP5S1, OGFOD2, TSSK6, ICMT-DT, DDX49,
ICMT, HES3, REEP4, SAP25, SLC38A10, KRT86, ICAM1, GP1BA, MIR3190, SF1, COL18A1, JUP, IFRD2, BCL6B, HOXD13, DNASE1L1, PPP1R37, SLC12A9-AS1, RASSF1, GEMIN7-AS1, ZMYND10-AS1, ATP8B3, DDX39A, ADAMTSL5, MIR1915HG,
A1BG, UBTF, TMEM80, OCEL1, MIR200C, HMBS, TAF6, CCDC187, CCDC9B, CNPY4, RPL3, SLC2A4, MIR3132, MIR6785, ZNF771, TSPAN31, H3C2, MOSPD3, ARHGEF19-AS1, PRMT1, AMDHD2, MTA2, LDB1, MTA1, INAFM2,
CYP27B1, MIR497HG, SLC50A1, NAA80, SEPTIN1, HYAL3, H2AC4, GPS2, TYMP, GP1BB, ENO2, RPL36, MIR1915, MUC1, DPH7, SERTAD1, MIR141, ACTL6B, RPL13A, PRSS57, PDGFB, PLXNA3, MIR146B, TLX2, AMZ1,
RNA5SP392, MBD3, PIAS4, PBXIP1, HNRNPL, NUDT8, MIR1-1HG, MEN1, MIR6800, PMPCA, FDX2, PLPPR3, ESYT1, ZC3H10, ENTR1, CNTNAP1, NEURL4, SNORD32A, BHLHE23, H4C2, CRMA, GPR132, SNORD33, MIR92B, UQCC3,
EPS8L2, RARG, TRMT2A, RNU6-384P, MIR497, SNORD34, KAT8, FLT3LG, ROM1, SNORD35A, HOXA4, TMEM150B, RANBP1, IL17C, MIR195, MIR6749, MIOX, SYT5, PCGF3, LBHD1, SLC10A3, SHMT2, CXCR5, BCAR1, TEX19,
MAP3K6, VKORC1, GPER1

Transcription factor: KDM5B (lysine demethylase 5B)
